Organism: Homo sapiens
Source: Harmonizome dataset Sanger Dependency Map Cancer Cell Line Proteomics
Set type: cell line
Association: gene-cell line associations by differential expression of genes across cell lines
Measurement: protein expression by mass spectrometry

Higher abundance (100):
ABHD6, ACADS, ACBD5, AKR1B1, ALDH1A1, AMDHD2, ANXA4, ARHGAP1, ARIH1, ASL, ATG9A, ATP6V1B2, ATP6V1D, BAG3, BAZ1A, CCS, CNDP2, CRYAB, CRYZ, CSTB, CTSA, CTSD, DAB2, DHCR24, DLGAP5,
DNM2, DNM3, DPP4, DRG2, EDEM3, EEA1, EHHADH, EPDR1, FDXR, FN3K, GBF1, GLS, GLS2, GLYR1, GNPDA1, GUSB, HIP1R, HK2, HNF1A, IDH2, IGFBP3, IL18R1, ITM2B, KANK1, KANK2,
KBTBD11, KIF11, KRT20, LPCAT1, MAPRE3, MIER1, MIR3179-1, MVP, NCAPH2, NDRG1, NEU1, NHERF1, PDXK, PDZK1, PDZK1IP1, PFKP, PGM3, PHYH, PIEZO1, PLA2G15, PLBD2, PML, POLA2, PPCS, PROS1,
PRRC2B, PSAP, PSPH, QPRT, RAB11FIP5, RAB8B, RABAC1, RBPMS, RNF185, RNF214, RRAS2, SCIN, SNTB1, SOD2, SPAG9, STXBP2, TJAP1, TRIP10, TRPS1, TTTY16, UGT1A6, USP11, UTRN, VLDLR, WBP2

Lower abundance (99):
ALDH2, ANLN, BAK1, C1QBP, C20orf204, CALCOCO2, CCDC51, CCNH, CDC20, CDK1, CHMP7, CNST, COA1, COMMD6, CORO2A, COX20, CSNK1E, CSTF2T, CTU1, DCUN1D5, DDX5, DHRS13, DHX30, EBAG9, EFNB1,
EIF2B1, ELL, EPB41L3, FCHO2, FCRLA, FXN, GAK, GRSF1, GTF3C1, HDAC6, HINT2, HMGA1, INCENP, ITGB4, KIF16B, LEO1, LOC101927523, MAP1B, MAX, MBTD1, METTL3, MGST2, MSI1, NAV1, NCKIPSD,
NHP2, NUDT16, NUP50, OARD1, ORC1, OSTF1, OXA1L, OXSM, PAFAH1B1, PCYOX1L, PHF14, PPP1R10, PPP1R11, PRC1, PRDX2, RACGAP1, RBBP4, RBM3, RBMS2, RFC1, RFC2, RFC3, RIF1, SDHB, SFPQ,
SFT2D3, SLC12A2, SLC6A3, SMARCA5, SMARCC1, SNAPC4, SRBD1, SSU72, SVIL, SZRD1, TAF10, TAF6, TEX10, TICRR, TK1, TOP2A, TOX4, TXN2, UQCC1, VRK1, ZBED1, ZC3H11A, ZC3H7B, ZNF593

Set: RCC-MF
cell line derived from kidney (Catalogue of Somatic Mutations In Cancer)
Link: https://cellmodelpassports.sanger.ac.uk/passports/SIDM00816
